Organism: Homo sapiens
Source: miEAA, MNDR precursor

microRNAs (4):
hsa-mir-10b hsa-mir-126 hsa-mir-30d hsa-mir-423

microRNA set: Chronic total occlusion
